Organism: Candida albicans SC5314
Source: Gene Ontology annotations
Aspect: biological process
Evidence codes: IBA biological aspect of ancestor; IEA electronic annotation

Genes annotated directly: acts upstream of or within, IEA (17):
ATG15, CAALFM_C201920CA, CAALFM_C207440CA, CAALFM_C300400CA, CAALFM_C304650WA, CAALFM_C400950CA, CAALFM_C401120CA, CAALFM_C600980CA, CAALFM_C602420WA, CAALFM_CR08300CA, FGR22, LRO1, PHO81, PLC1, PLC2, SCS7, TGL99

Genes annotated directly: involved in, IBA (8):
CAALFM_C103430WA, CAALFM_C110690WA, CAALFM_C204830WA, CAALFM_C300890CA, CAALFM_C301510WA, CAALFM_C402170CA, CAALFM_C505000CA, SLD1

Further genes annotated to more specific terms (268):
ERG251, ACC1, CAALFM_C105980WA, STT4, MCR1, ARE2, ERG27, HOS1, CAALFM_C207410WA, PLB5, BMT5, SCT2, SPO1, CAALFM_C111620WA, GUT1, MTS1, CAALFM_C505360CA, LIP7, INP54, ERG2, HPD1, CAALFM_C200790CA, SPS20, ERG7, RHD1,
FOX2, AUR1, HAL22, CAALFM_C600490WA, NUS1, CAT2, ERG4, FAA2-1, ERG20, FTH2, ACB1, CAALFM_C604560WA, MCT1, CAALFM_C601340CA, ICE2, CYB5, C3_03130C_A, CAALFM_C104280CA, FAA2, GPI2, GLR1, LAB5, CWH8, IPK2, CAALFM_CR00570WA,
PEX5, FEN12, PEX13, CAALFM_C302120WA, LIP6, CAALFM_C406360CA, CAALFM_CR08920WA, ERG26, CAALFM_CR09110CA, CAALFM_CR08670CA, CAALFM_C305300CA, INP52, IPT1, AYR1, GPI1, PXA1, PSD2, ERG9, OLE1, ERG6, FTR1, UGT51C1, IDI1, MIT1, PLB2,
ERG24, CAALFM_C407200CA, ERG11, MRF1, CAALFM_C208690CA, CAALFM_C704090CA, CAALFM_C303680WA, CAALFM_C703040WA, UPC2, FTH1, SMF12, ACP1, AYR2, DPM2, DPP1, BTS1, POX1-3, CEM1, POT1, CAALFM_C202820CA, GPI14, GPX3, HOG1, DES1, CAALFM_CR08430WA,
PPT2, ERG5, CAALFM_C503460CA, LIP10, HSX11, LPT1, OPI1, LIP1, PIS1, CHO2, CAALFM_C505040WA, RER2, BST1, CAALFM_C603040CA, YDC1, OLE2, ARV1, CAALFM_C302690CA, POX1, PTH1, GPI7, ACP12, SLC1, PEX11, KSR1,
POT1-2, INP51, ETR1, BMT6, SRT1, CAALFM_C601300WA, SAC1, FET99, CCC1, ERG1, LAG1, MCD4, GUP1, MSS4, CWH43, RTA2, SLP2, CAALFM_CR00710CA, LAC1, CAALFM_C101400CA, CAALFM_C200740CA, FET3, CAALFM_C703050WA, GPI13, LIP9,
FAA21, FAT1, LIP2, ERG8, ECI1, FAS2, SPT14, CCC2, TAZ1, YPK1, LIP8, FAA2-3, CAALFM_C601370WA, FAA4, CAALFM_C110960WA, ERI1, GDE1, GPI19, CAALFM_C505210WA, ADH4, LCB4, EHT1, TES1, PCT1, OPI3,
KCS1, CAALFM_C401090CA, INO1, HMG1, VPS34, SLP3, SEC14, CAALFM_CR05140WA, CAALFM_C301950CA, CAALFM_C108860CA, CAALFM_C100100CA, FAB1, PSD1, CTF1, LIP4, ERG13, SSK2, FOX3, DPP3, DAP1, DFG10, CAALFM_C305280CA, CHO1, CAALFM_C205980CA, SMP2,
PIKA, GPI15, FLO8, SMP3, GWT1, TES15, PKH2, LIP5, FAD3, CMD1, MVD, ERG3, PEX7, LIP3, CAALFM_C105160CA, PXA2, NSG2, CAALFM_C303760WA, TSC13, PLB4.5, CDS1, PEX6, ADR1, LCB2, ERG12,
ORM1, CAALFM_C600230WA, CAALFM_C302010CA, CAALFM_C102270CA, CAP1, CAALFM_CR06070WA, PIKALPHA, PEL1, CAALFM_C304350CA, ERG25, PXP2, CAALFM_C205990CA, PLB3, CAALFM_C701320WA, PLB1, TEP1, EBP1, ALK8, SUR2, PBS2, FAS1, CAALFM_C100470CA, DPM1, FEN1, CAALFM_C207240CA,
CAALFM_C300470WA, CAALFM_CR09510CA, CAALFM_C301940CA, CAALFM_C201660CA, EPT1, CAALFM_C205960CA, SRG1, CAALFM_C404180CA, SPT23, FAD2, SCT1, CAALFM_CR08640CA, GPC1, DPP2, MUQ1, ERG10, HAL21, PLD1

GO term: lipid metabolic process
The chemical reactions and pathways involving lipids, compounds soluble in an organic solvent but not, or sparingly, in an aqueous solvent. Includes fatty acids; neutral fats, other fatty-acid esters, and soaps; long-chain (fatty) alcohols and waxes; sphingoids and other long-chain bases; glycolipids, phospholipids and sphingolipids; and carotenes, polyprenols, sterols, terpenes and other isoprenoids.
Identifier: GO:0006629
Synonyms: lipid metabolism
Parent terms: is a primary metabolic process
Child terms with annotated genes: fatty acid metabolic process (75); neutral lipid metabolic process (11); phospholipid metabolic process (119); sphingolipid metabolic process (36); isoprenoid metabolic process (17); steroid metabolic process (40); lipid biosynthetic process (164); lipid catabolic process (58); lipid modification (37); glycerolipid metabolic process (98); fatty acid derivative metabolic process (4); liposaccharide metabolic process (37)
